# Hypoplastic fifth toenail

Organism: Homo sapiens
Source: DisGeNET, all sources
Class: Anatomical Abnormality

Score 0.1 to 0.3 (12):
HOXA13, DPF2, SMARCA4, SMARCB1, SMARCC2, SMARCE1, SOX4, SOX11, ARID1A, TRIP12, ARID1B, ARID2

UMLS: C4023116
